rRNA acetylation
Saccharomyces cerevisiae S288C, Gene Ontology annotations

The modification of rRNA structure by addition of an acetyl group to rRNA. An acetyl group is CH3CO-, derived from acetic [ethanoic] acid.

Identifier: GO:1990882
Parent terms: is a rRNA modification; is a RNA acetylation
Child terms with annotated genes: rRNA acetylation involved in maturation of SSU-rRNA (2)
Aspect: biological process
Evidence codes: IMP mutant phenotype

Genes annotated directly (2):
- SNR45 (ncRNA): involved in, IMP PMID:28542199
- SNR4 (ncRNA): involved in, IMP PMID:28542199

Further genes annotated to more specific terms (2):
KRE33, SNI445
